abnormal spike wave discharge
Mus musculus, Mouse Genome Informatics, Mammalian Phenotype annotations of single-gene genotypes

anomaly in the characteristic epileptiformic electroencephalographic (EEG) activity detected in generalized absence epilepsy

Identifier: MP:0008840
Synonyms: abnormal spike and wave discharge; abnormal spike-and-wave discharge; abnormal spike-wave discharge; abnormal SWDs
Parent terms: is a absence seizures

Genes whose perturbation gives this phenotype (24):
- Otud7a (OTU domain containing 7A): Otud7a<em1Cpsc>/Otud7a<em1Cpsc> PMID:29395075
- Atp1a3 (ATPase, Na+/K+ transporting, alpha 3 polypeptide): Atp1a3<Myk>/Atp1a3<+> PMID:19666602
- Scn8a (sodium channel, voltage-gated, type VIII, alpha): Scn8a<med>/Scn8a<+> PMID:19254928; Scn8a<med-jo>/Scn8a<+> PMID:19254928; Scn8a<8J>/Scn8a<8J> PMID:19254928; 1 more
- Hdac4 (histone deacetylase 4): Hdac4<Gt(OST361114)Lex>/Hdac4<Gt(OST361114)Lex> PMID:19672313
- Gabra1 (gamma-aminobutyric acid type A receptor subunit alpha 1): Gabra1<tm1.1Geh>/Gabra1<+> PMID:22812724; Gabra1<tm1.1Mjga>/Gabra1<+> PMID:26054439
- Gria4 (glutamate receptor, ionotropic, AMPA4 (alpha 4)): Gria4<spkw1>/Gria4<spkw1> PMID:25010494
- Gnb1 (guanine nucleotide binding protein (G protein), beta 1): Gnb1<em1Dgold>/Gnb1<+> PMID:37275776
- Lhx6 (LIM homeobox protein 6): Lhx6<tm1Vpa>/Lhx6<tm2Vpa> PMID:22710612
- Cacna1a (calcium channel, voltage-dependent, P/Q type, alpha 1A subunit): Cacna1a<tm1Hssh>/Cacna1a<tm1Hssh> PMID:10611370; Cacna1a<tm2Nobs>/Cacna1a<tm2Nobs> PMID:19854154
- Nhlrc1 (NHL repeat containing 1): Nhlrc1<tm1.2Geno>/Nhlrc1<tm1.2Geno> PMID:22186026
- Adra2a (adrenergic receptor, alpha 2a): Adra2a<tm1Bkk>/Adra2a<tm1Bkk> PMID:19225179
- Elavl3 (ELAV like RNA binding protein 3): Elavl3<tm1.1Rbd>/Elavl3<tm1.1Rbd> PMID:22998874; Elavl3<tm1.1Rbd>/Elavl3<+> PMID:22998874
- Hcn2 (hyperpolarization-activated, cyclic nucleotide-gated K+ 2): Hcn2<ap>/Hcn2<ap> PMID:19150498; Hcn2<ap>/Hcn2<+> PMID:19150498
- Kcnh3 (potassium voltage-gated channel, subfamily H (eag-related), member 3): Kcnh3<tm1.2Tije>/Kcnh3<tm1.2Tije> PMID:20676103; Kcnh3<tm1.2Tije>/Kcnh3<+> PMID:20676103
- Cacna1g (calcium channel, voltage-dependent, T type, alpha 1G subunit): Cacna1g<tm1Hssh>/Cacna1g<tm1Hssh> PMID:11498049
- Cacna2d2 (calcium channel, voltage-dependent, alpha 2/delta subunit 2): Cacna2d2<du-2J>/Cacna2d2<du-2J> PMID:11487633
- Lgi1 (leucine-rich repeat LGI family, member 1): Lgi1<tm1.1Ics>/Lgi1<tm1.1Ics> PMID:20659958
- Scn1a (sodium channel, voltage-gated, type I, alpha): Scn1a<tm1Wac>/Scn1a<+> PMID:17881658; Scn1a<tm1.1Aesc>/Scn1a<+> PMID:20100831; Scn1a<em1Anord>/Scn1a<+> PMID:33910599
- Gnao1 (guanine nucleotide binding protein, alpha O): Gnao1<tm2Rneu>/Gnao1<+> PMID:19225179
- Ap3d1 (adaptor-related protein complex 3, delta 1 subunit): Ap3d1<mh>/Ap3d1<mh> PMID:10586974; Ap3d1<mh-2J>/Ap3d1<mh-2J> PMID:10586974
- Ube3a (ubiquitin protein ligase E3A): Ube3a<tm1Jwf>/Ube3a<+> PMID:11895368
- Slc10a4 (solute carrier family 10 (sodium/bile acid cotransporter family), member 4): Slc10a4<tm1Tigm>/Slc10a4<tm1Tigm> PMID:23022458
- Arx (aristaless related homeobox): Arx<tm4Kki>/Y PMID:19605412
- Celf4 (CUGBP, Elav-like family member 4): Celf4<tm1.2Frk>/Celf4<tm1.2Frk> PMID:21745337
